Organism: Dictyostelium discoideum
Source: Gene Ontology annotations
Aspect: molecular function
Evidence codes: IBA biological aspect of ancestor; IEA electronic annotation; IMP mutant phenotype; ISS sequence or structural similarity

Genes annotated directly (1):
- ino1: enables, IMP PMID:16599905; IEA; ISS; IBA

GO term: inositol-3-phosphate synthase activity
Catalysis of the reaction: D-glucose 6-phosphate = 1D-myo-inositol 3-phosphate. This reaction requires NAD, which dehydrogenates the CHOH group to CO at C-5 of the glucose 6-phosphate, making C-6 into an active methylene, able to condense with the aldehyde at C-1. Finally, the enzyme-bound NADH reconverts C-5 into the CHOH form.
Identifier: GO:0004512
Parent terms: is a intramolecular lyase activity
